Organism: Homo sapiens
Source: Harmonizome dataset HMDB Metabolites of Enzymes
Set type: metabolite
Association: protein-metabolite associations by manual literature curation
Measurement: association by literature curation

Genes (120):
AGK AKAP13 ARAF ARHGAP29 ARHGAP45 ARHGEF2 ARHGEF28 AWAT1 AWAT2 BRAF CDC42BPA CDC42BPB CDC42BPG CDIPT CDS1 CDS2 CEL CHN1 CHN2 CHPT1 CIT DAGLA DAGLB DEF8 DGAT1
DGAT2 DGAT2L6 DGKA DGKB DGKD DGKE DGKG DGKH DGKI DGKK DGKQ DGKZ GAL3ST1 GMIP KSR1 KSR2 LIPC LIPE LIPF LIPG LPL MOGAT1 MOGAT2 MOGAT3 MYO9A
MYO9B PCYT1A PDZD8 PGS1 PITPNM1 PLCB1 PLCB2 PLCB3 PLCB4 PLCD1 PLCD3 PLCD4 PLCE1 PLCG1 PLCG2 PLCH1 PLCH2 PLCZ1 PLEKHM1 PLEKHM1P1 PLEKHM3 PLPP1 PLPP2 PLPP3 PNLIP
PNLIPRP1 PNLIPRP2 PNLIPRP3 PNPLA2 PNPLA3 PNPLA4 PRKCA PRKCB PRKCD PRKCE PRKCG PRKCH PRKCI PRKCQ PRKCZ PRKD1 PRKD2 PRKD3 RACGAP1 RAF1 RAPGEF2 RASGRP1 RASGRP2 RASGRP3 RASGRP4
RASSF1 RASSF5 ROCK1 ROCK2 SGMS1 SGMS2 SNTG1 STAC STAC2 STAC3 TNS2 TRPC3 TRPC6 TRPC7 UNC13A UNC13B UNC13C VAV1 VAV2 VAV3

Set: DG(22:2(13Z,16Z)/22:4(7Z,10Z,13Z,16Z)/0:0)
Link: http://www.hmdb.ca/metabolites/HMDB07669
